# Lower Expression in VTA (1178)

Organism: Homo sapiens
Source: Enrichr library Enrichr Users Contributed Lists 2020
Set type: gene lists contributed by users
Resource: https://maayanlab.cloud/Enrichr

Genes (859):
ABAT, ABCC9, ACADVL, ACAT1, ACAT2, ACCS, ACHE, ACOT7, ACRV1, ACSL3, ACSL5, ACTA1, ACTG1, ADCY8, ADCYAP1, ADGRL1, ADH5, ADORA2A, AGT, AGTPBP1, AIFM1, AIMP2, AK1, AK2, AKAP11,
AKIP1, AKR1A1, AKR7A2, AKR7A3, AKR7L, AKT1, AKTIP, ALAS1, ALAS2, ALDH1A1, ALDH3A2, ALDH7A1, ALDOA, ALDOC, ALKBH7, ANAPC4, ANAPC5, ANXA6, AP1S1, AP2B1, AP2M1, AP2S1, APCS, APEX1, APLP2,
APMAP, APP, APRT, AQR, ARF1, ARF4, ARF5, ARFGAP2, ARL1, ARL5A, ARL6IP4, ARPC4, ASB1, ASGR2, ASNSD1, ATG16L1, ATP2A2, ATP2A3, ATP2B2, ATP2B3, ATP2C1, ATP6AP1, ATP6V0C, ATP6V1A, ATP6V1B2,
ATP6V1C1, ATP6V1F, ATP9A, AUH, AVPR1B, AZIN1, BAG6, BCAT1, BCKDHB, BECN1, BHLHE41, BID, BIN1, BLOC1S2, BOK, BPNT1, BRAP, BRCC3, BSG, BTG1, BUD31, C1QBP, CACNA1B, CACNA1D, CACNA1G,
CACNB2, CADPS, CADPS2, CALB2, CALCA, CALCR, CALM2, CALU, CAMK1, CAMK2B, CAMKK1, CAMKV, CAMLG, CAND1, CANX, CAPN2, CAPNS1, CAPZA1, CBR1, CCDC124, CCK, CCL2, CCND3, CCNDBP1, CCNG1,
CD47, CD53, CD72, CD81, CD9, CDC123, CDC37, CDIPT, CDK16, CDK17, CDK5RAP3, CDS1, CEBPD, CEPT1, CFP, CGREF1, CHGA, CHMP1A, CHMP2A, CHN1, CHORDC1, CHRNA5, CHRNA6, CHRNG, CHST10,
CIAO1, CIPC, CITED2, CKB, CKMT1A, CKMT1B, CLIP2, CLNS1A, CLPB, CLTA, CLTB, CLTC, CLU, CMC2, CMSS1, CMTM6, CNBP, CNGB1, CNOT2, CNPPD1, CNTN1, COL3A1, COPB2, COPS7A, COPZ1,
COX4I1, COX6A1, COX7A2L, COX8A, COXFA4, CPLX1, CPSF3, CPSF4, CPT2, CPTP, CREG1, CRHR1, CRIP2, CRIPT, CRMP1, CRP, CS, CSAD, CSF2RB, CSNK1D, CST8, CSTB, CTPS2, CTSB, CTSD,
CUTA, CXXC5, CYC1, CYFIP2, CYTH2, DAPK3, DBNL, DCLK1, DDC, DDIT3, DDOST, DDX21, DDX39A, DDX46, DDX50, DGCR6, DGCR6L, DIO3, DKC1, DLAT, DLK1, DLST, DNAJA1, DNAJA2, DNAJA4,
DNAJB9, DNAJC5, DNM1, DNM1L, DNPEP, DOCK8, DPM2, DPP3, DPYSL4, DRD2, DTD1, DUS1L, DYNC1H1, DYNC1I1, DYNC1I2, DYNC1LI2, DYNLRB1, EAF1, ECH1, EDEM3, EEF1G, EEF2, EFEMP1, EFTUD2, EHD4,
EIF2AK2, EIF2B1, EIF2S3, EIF2S3B, EIF3B, EIF3M, EIF4A2, EIF4E, EIF4H, ELAVL4, ELP4, ENO1, ENO2, ENO3, ENTPD1, ERP29, ERRFI1, ETFA, ETFDH, EVL, EXOC2, EXOC5, EXOC6, FABP5, FABP5P3,
FAM216A, FASN, FBXL14, FBXO2, FBXO22, FBXW5, FCER1A, FCGRT, FDFT1, FDPS, FDXR, FEN1, FEZ1, FGF1, FGFR2, FH, FKBP1A, FKBP1B, FKBP1C, FKBP3, FKBP4, FLOT1, FNTA, FOXA2, FOXK2,
FOXN3, FUCA1, FURIN, G3BP2, GABARAP, GABBR1, GAD1, GALE, GALT, GAPDH, GCLM, GDA, GDE1, GDI2, GFER, GFRA1, GLG1, GLMN, GLS, GLUD1, GLUD2, GMPR, GNAI2, GNAS, GNE,
GNG10, GNG7, GNS, GOT1, GOT2, GPHN, GPR161, GPR19, GPS1, GPX4, GRB2, GRIA1, GRIA2, GRIN2C, GRIN3A, GRINA, GRK5, GRM1, GRN, GTF3C1, GUK1, HADHA, HADHB, HAX1, HCRT,
HDAC6, HDLBP, HGS, HIBADH, HIGD2A, HIGD2B, HIVEP2, HK1, HMGA1, HMGCS1, HMOX2, HNRNPA2B1, HNRNPAB, HNRNPD, HNRNPF, HOMER1, HOOK1, HPRT1, HSD11B1, HSD17B12, HSD17B3, HSD17B4, HSPD1, HSPE1, HSPH1,
HYAL2, ICA1, ID2, ID3, IDE, IDH1, IDH3G, IGBP1, IGBP1C, IGF1R, IGF2R, ILKAP, IMPA1, IMPG2, INA, ING4, INHA, IPO7, IQSEC1, IRF3, IRGQ, ITGB1, ITIH3, ITM2B, ITPR1,
JTB, KAT5, KCNA1, KCNAB2, KCNC1, KCNC2, KCND2, KCND3, KCNJ14, KCNS3, KCTD13, KIF3C, KLC1, KPNB1, KRAS, KRTCAP2, KTI12, L1CAM, LAMA3, LDHB, LIG4, LINC02210-CRHR1, LIPA, LRPAP1, LSS,
LTA4H, LXN, LYSMD4, MAEA, MAFK, MAG, MAP1A, MAP1B, MAP2, MAP2K1, MAP2K2, MAP6, MAPK14, MAPK6, MAPK8IP2, MAPK9, MAPT, MAT2A, MATR3, MBOAT7, MCM7, MDH2, ME1, MED4, MFAP3,
MGAT2, MGST3, MIF, MLH1, MORF4L2, MPHOSPH8, MPI, MPRIP, MRPL11, MRPL13, MRPL44, MRPL50, MRPS14, MRPS31, MSH2, MT-CO1, MT-CYB, MT-ND2, MT-ND4, MTCH2, MTHFD1, MTMR7, MTOR, MTRF1L, MVD,
MVK, MYBBP1A, MYL1, MYL12A, MYL12B, MYL6B, NAA15, NAA20, NAE1, NALCN, NAPA, NCDN, NCKAP1, NDN, NDRG4, NDUFA6, NDUFA8, NDUFA9, NDUFB10, NDUFB11, NDUFB2, NDUFB5, NDUFB6, NDUFB9, NDUFS4,
NDUFS8, NDUFV2, NDUFV3, NEFH, NEXN, NFE2L2, NMT1, NMU, NOL3, NOS1AP, NPPC, NQO1, NR1D2, NR2F6, NR4A1, NRAS, NRGN, NRN1, NRXN2, NSFL1C, NSG1, NTAN1, NTSR2, NUBPL, NUCLEOLIN,
NUP153, NUP54, NUP58, NUP62, OAZ1, ODC1, ORMDL2, OXNAD1, OXR1, P4HB, PAM, PAPOLA, PAPSS1, PARK7, PARP1, PATJ, PC, PCCA, PCM1, PCMT1, PCMTD2, PCP4, PCP4L1, PCYT2, PDCL,
PDE4B, PDHA1, PDHB, PDIA3, PDK2, PDP1, PEA15, PEBP1, PELO, PEX11A, PEX19, PF4, PF4V1, PFDN2, PFKM, PFN1, PGAM1, PGAM4, PGGT1B, PGK1, PGRMC1, PHAX, PHB2, PI4KA, PIGF,
PIK3C3, PIK3IP1, PIN1, PIP4K2C, PITPNA, PJA2, PKIA, PKM, PKN1, PKP4, PLCB4, PLCG1, PLD2, PLEKHA1, PLK4, PLRG1, PLS3, PMEPA1, PMPCB, PNN, PNPO, PNRC1, PPDPF, PPIB, PPM1A,
PPM1B, PPOX, PPP1CA, PPP1CB, PPP1CC, PPP1R1A, PPP1R9B, PPP2CB, PPP2R1A, PPP2R2A, PPP5C, PRKAR1A, PRKAR2B, PRKCB, PRKCD, PRKCZ, PRMT3, PRNP, PRPH, PRPS1, PRPSAP2, PSAP, PSEN2, PSMA1, PSMA2,
PSMA5, PSMB1, PSMB2, PSMB5, PSMC1, PSMC2, PSMC3, PSMC4, PSMD1, PSMD13, PSMD2, PSMD4, PTEN, PTH1R, PTK2, PTN, PTP4A2, PTPN3, PTPRE, PTPRN, PTPRO, PTPRS, PTPRZ1, PVALB, PYGB,
QDPR, RAB11A, RAB11B, RAB11FIP5, RAB1A, RAB33B, RAB3IP, RAB5A, RAB5B, RAB8B, RABGAP1L, RALBP1, RALGAPA1, RALGDS, RAPGEF4, RASA1, RB1, RBBP7, RCN2, REEP2, RET, RFC1, RGS8, RHEB, RIC8A,
RIDA, RLN1, RLN2, RNASE4, RNASEH2A, RNH1, RNMT, RPA3, RPAP2, RPL18A, RPL21, RPL36, RPL4, RPL6, RPLP0, RPLP0P6, RPN2, RPP21, RPRD2, RPS10, RPS15, RPS16, RPS4X, RPS6KB1, RTCB,
SART3, SCARB2, SCN1A, SCN2A, SDC4, SDCBP, SDHA, SEC31A, SERBP1, SFPQ, SFXN1, SH2B1, SH2B2, SH3GL1, SHB, SHC3, SIK2, SLC12A5, SLC15A2, SLC16A3, SLC1A1, SLC1A3, SLC25A1, SLC25A11, SLC25A17,
SLC25A3, SLC25A4, SLC29A1, SLC35A1, SLC3A2, SLC41A3, SLC4A3, SLC5A3, SLC6A1, SLC6A15, SLC6A3, SLC71A1, SMAD4, SMARCB1, SMC3, SMIM12, SNAP25, SNCA, SNCG, SND1, SNN, SNX4, SOD1, SORBS2, SPARC,
SPP1, SPR, SPTAN1, SPTBN2, SPTLC1, SQLE, SRD5A3, SRI, SRPK2, SRSF11, SSB, ST13, ST13P4, ST13P5, ST3GAL5, ST8SIA1, STARD3, STMN1, STX1B, STX4, STX5, STX8, STXBP1, STXBP5, SUCLG1,
SUPV3L1, SYN2, SYNJ1, SYP, SYT12, TAF10, TAGLN3, TALDO1, TANGO2, TATDN2, TCEA2, TCP11L2, TCTA, TEX261, TGFBRAP1, TGM4, THRA, THY1, TIMM17A, TJP1, TKT, TMEM183A, TMEM183BP, TMEM237, TMEM47,
TMEM53, TMEM69, TNFRSF21, TNK2, TNS1, TOM1L2, TOMM20, TPD52, TPM3, TPRG1L, TRA2B, TRAPPC1, TRAPPC6B, TRHR, TSPAN17, TSPAN3, TUBA4A, TUBG1, TUBGCP6, TUFM, TWF1, TXNL1, UACA, UBA52, UBE2B,
UBE2J2, UBR1, UCHL1, UCP2, UFSP2, UGCG, UQCC2, UQCR11, UQCRFS1, UQCRFS1P1, URGCP, UROD, VAMP2, VAT1, VCP, VMP1, VPS29, VPS4A, VSNL1, WBP11, WDFY3, WEE1, WRAP53, WSB2, XRN2,
XTBD1, YIPF3, YTHDC1, YWHAB, YWHAG, YWHAQ, YWHAZ, ZDHHC5, ZNRF1
